# glyceraldehyde-3-phosphate dehydrogenase (NAD+) (phosphorylating) activity

Organism: Xenopus tropicalis
Source: Gene Ontology annotations
Aspect: molecular function
Evidence codes: IBA biological aspect of ancestor; IEA electronic annotation

Catalysis of the reaction: D-glyceraldehyde 3-phosphate + phosphate + NAD+ = 3-phospho-D-glyceroyl phosphate + NADH + H+.

Genes annotated directly (1):
- gapdh (glyceraldehyde-3-phosphate dehydrogenase): enables, IEA; IBA

Identifier: GO:0004365
Parent terms: is a glyceraldehyde-3-phosphate dehydrogenase (phosphorylating, [NAD(P)+] ) activity
